# GO0007190 activation of adenylate cyclase activity

Organism: Homo sapiens
Source: miEAA, miRWalk GO mature

microRNAs (36):
hsa-miR-615-3p, hsa-miR-335-5p, hsa-miR-23b-3p, hsa-let-7b-5p, hsa-miR-421, hsa-miR-10a-5p, hsa-miR-331-3p, hsa-miR-93-5p, hsa-miR-203a-3p, hsa-miR-92a-3p, hsa-miR-1-3p, hsa-miR-125b-5p, hsa-miR-27b-3p, hsa-miR-320a-3p, hsa-miR-484, hsa-miR-324-3p, hsa-miR-24-2-5p, hsa-miR-505-3p, hsa-miR-155-5p, hsa-miR-224-5p, hsa-miR-128-3p, hsa-miR-99a-5p, hsa-miR-17-5p, hsa-miR-3157-5p, hsa-miR-200c-3p,
hsa-miR-18a-3p, hsa-miR-148b-3p, hsa-miR-7-5p, hsa-miR-193b-3p, hsa-miR-504-5p, hsa-miR-375-3p, hsa-miR-320b, hsa-miR-98-5p, hsa-miR-17-3p, hsa-miR-186-5p, hsa-miR-16-5p
